givinostat
Homo sapiens, Probes & Drugs

Targets (14):
- HD1B: biochemical pActivity 8.12
- HDAC1 (histone deacetylase 1): inhibitor; biochemical pActivity 8.12; cellular pActivity 7.16
- HDAC10 (histone deacetylase 10): cellular pActivity 6.48
- HDAC11 (histone deacetylase 11): cellular pActivity 6.54
- HDAC2 (histone deacetylase 2): inhibitor; biochemical pActivity 7.88; cellular pActivity 6.53
- HDAC3 (histone deacetylase 3): inhibitor; biochemical pActivity 8.1
- HDAC4 (histone deacetylase 4): inhibitor; biochemical pActivity 6.63
- HDAC5 (histone deacetylase 5): inhibitor; biochemical pActivity 6.22
- HDAC6 (histone deacetylase 6): inhibitor; biochemical pActivity 7.98; cellular pActivity 7.64
- HDAC7 (histone deacetylase 7): inhibitor; biochemical pActivity 6.7; cellular pActivity 6.28
- HDAC8 (histone deacetylase 8): inhibitor; biochemical pActivity 7.41; cellular pActivity 6.08
- HDAC9 (histone deacetylase 9): inhibitor; biochemical pActivity 6.41; cellular pActivity 6.29
- JAK2 (Janus kinase 2): inhibitor
- NCOR2 (nuclear receptor corepressor 2): cellular pActivity 6.87
